# negative regulation of glutamate secretion

Organism: Mus musculus
Source: Gene Ontology annotations
Aspect: biological process
Evidence codes: IEA electronic annotation; ISO sequence orthology

Any process that stops, prevents, or reduces the frequency, rate or extent of the controlled release of glutamate.

Genes annotated directly (3):
- Trh (thyrotropin releasing hormone): involved in, ISO; IEA
- Adora1 (adenosine A1 receptor): involved in, ISO; IEA
- Npy5r (neuropeptide Y receptor Y5): involved in, ISO; IEA

Genes annotated directly: involved in, ISO (6):
Grm7, Hrh3, Htr6, Il1b, Il1rn, Prkg1

Identifier: GO:0014050
Synonyms: down regulation of glutamate secretion; down-regulation of glutamate secretion; downregulation of glutamate secretion
Parent terms: is a regulation of glutamate secretion; is a negative regulation of organic acid transport; is a negative regulation of amino acid transport; is a negative regulation of secretion by cell
Regulates: negatively regulates glutamate secretion
